Organism: Homo sapiens
Source: DisGeNET, curated associations
Class: Finding

Associated genes (5):
- ATP7A (ATPase copper transporting alpha): score 0.30; CTD; 2 papers
- GDNF (glial cell derived neurotrophic factor): score 0.30; CTD; 1 papers
- PITX3 (paired like homeodomain 3): score 0.30; CTD; 1 papers
- ALDH5A1 (aldehyde dehydrogenase 5 family member A1): score 0.30; CTD; 1 papers
- CNDP1 (carnosine dipeptidase 1): score 0.30; CTD; 1 papers

Disease: Neurological observations
UMLS: C0422837
